Disease: thymus gland disease
Species: Homo sapiens
Database: Alliance of Genome Resources disease annotations
Description: disease of thymus gland
Identifier: DOID:533
Synonyms: disease of thymus gland; thymus gland disorder
Parent terms: is a endocrine system disease; is a lymphatic system disease
Child terms with annotated genes: Thymus Neoplasms (2)
Evidence codes: IEA electronic annotation

Associated genes (1):
- FOXN1 (forkhead box N1): implicated via orthology, IEA based on Foxn1 (Rno)

Further genes annotated to more specific terms (2):
- AQP4 (aquaporin 4)
- DNMT3B (DNA methyltransferase 3 beta)
